Kinase: DYRK1A/Dyrk1a
Species: Rattus norvegicus
Database: PTMsigDB
Category: kinase substrate sites curated by PhosphoSitePlus

Substrates and sites (3):
- Dnm1 (dynamin 1): S795
- O08816: T259; T202; T196
- Dyrk1a (dual specificity tyrosine phosphorylation regulated kinase 1A): Y321; Y219
